ZNF19 (zinc finger protein 19)
Homo sapiens, ChEA3 tissue library, hematopoietic

Content: genes co-expressed with the factor in samples of this tissue

Co-expressed genes (300):
MOGAT3, ZNF382, PLA2G4C, DRAXIN, MYO15A, SSTR2, HAP1, GTF2IRD1, PDE4C, GGT6, C2orf92, CAMK2B, CHST5, PCDHB1, TYRO3, PKD1L2, ZNF843, CTRC, CA5A, PLPP2, DENND2A, AC016712.1, TCF23, GLB1L3, PIGR,
SLC29A4, CHST6, NPFFR1, USHBP1, TACC2, RBM22P2, FLJ42102, FER1L4, AC073065.3, SLC27A1, SHH, MYCBPAP, BMPR1A, RIMS2, ZNF774, TSPAN10, C3orf70, TLCD2, CFAP74, ZNF713, SLC28A2, SVOP, MYH7B, P2RX5-TAX1BP3, MAST1,
SLC24A2, HAMP, OPRD1, ACBD7, MOBP, RP11-484L7.1, PRKN, ZBTB8B, CA6, APOC1P1, HMGB1P39, KCNK3, RPLP0P2, DACT3, ZNF483, CPT1C, SLC1A6, SLC7A14, XKR4, SPIRE2, KSR2, GTF2IRD2, TTYH1, FBXO27, SH2D3A,
DDX25, GPR83, TMEM130, CCBE1, ZNF793, HSPA4L, RAPGEF4, SLITRK2, CLCN2, CYP17A1, CYP2B7P, LGI1, CCR4, CCDC40, SULT2A1, DNAL1, MGAT4C, GALR1, ANKS1B, MARVELD3, SYNPO2L, RP11-290L7.5, ADAMTS4, PTK6, EFCAB12,
CYP2G1P, GREB1, ATP6V0D2, TMC7, KCTD19, RP11-286N22.8, HINFP, SAMD5, WTIP, ADAM29, YWHAQP5, PROSER3, STMND1, RP11-473P24.2, Z97634.3, OPA3, NMNAT1, MAS1, LEP, ZNF462, TRIM16L, SCRG1, HCAR1, GHR, RFTN2,
ELAPOR1, CACNA1A, TOGARAM2, LRTM1, GIMAP3P, CTB-147N14.7, FBXL13, CCDC27, SCIN, C5AR2, AS3MT, RP11-153F5.2, FRMPD1, AC137527.2, AC009947.2, AC006335.10, AP000351.4, AC063956.1, AC063956.2, RP11-529J17.5, FXYD6P3, RP11-627K11.5, RP11-17E15.1, IGHVII-62-1, AC087651.1,
AC005042.1, AC006499.9, AC007322.5, AC008622.1, AC008641.1, AC011380.1, AC012363.1, AC016734.1, AC018902.1, AC022210.1, AC026449.1, AC055866.1, AC069499.1, AC073130.2, AC091304.1, AC098784.1, AC104581.1, AC105009.1, AC126407.1, AL049872.1, AL138751.1, AL158839.1, AL356135.1, AP001888.1, CR759815.1,
CR847794.1, CT476828.15, CT476828.7, CT476828.8, CTD-2031P19.4, GU182354.5, GU182358.3, HCG19P, IGHD1-1, IGHD1-14, IGHD1-20, IGHD1-26, IGHD1-7, IGHD1OR15-1A, IGHD1OR15-1B, IGHD2-21, IGHD4-11, IGHD4-17, IGHD4-23, IGHD4-4, IGHD4OR15-4A, IGHD4OR15-4B, IGHD5-12, IGHD5-18, IGHD5-24,
IGHD5-5, IGHD5OR15-5A, IGHD5OR15-5B, IGHD6-13, IGHD6-19, IGHD6-25, IGHD6-6, IGHD7-27, IGHV1OR16-2, IGHVIII-22-2, KRT18P53, NMTRS-TGA3-1, RP1-66C13.2, RP11-145M9.2, RP11-157B13.10, RP11-23E10.5, RP11-324E6.8, RP11-395E19.5, RP11-432M8.4, RP11-435I10.6, RP11-467N20.8, RP11-552E4.4, RP6-166C19.17, RP6-166C19.18, RP6-166C19.20,
RP6-166C19.23, RPL41P5, TRBD1, TRDD1, TRDD2, TRDD3, TSPY16P, USP9YP22, USP9YP24, WI2-1043J20.1, GS1-388B5.8, TSPY21P, CH17-184J24.5, RP11-483E23.12, RP11-536P16.11, AC087499.8, CT47A6, RP11-507A3.1, AGPAT5P1, RP11-105L10.1, CTD-2057D4.2, RP5-1193P9.2, RP13-177J6.1, RP13-177J6.2, RP1-37N7.7,
TRAPPC2P9, ELOCP13, CTD-2579N5.4, CYP3A137P, RP11-42I10.3, TSPY18P, TSPY19P, RP11-485B17.12, CH17-223I5.7, KRTAP9-11P, RP11-564H18.1, AC010154.2, DUX4L12, GU182354.3, AC007557.5, RP1-202I21.3, FBLIM1, RP4-608O15.3, RP11-1236K1.11, RP11-790L1.3, KRTAP5-14P, SLC25A1P2, AL135842.1, RP11-492L8.1, RP6-166C19.12,
RP6-166C19.13, RP6-166C19.15, RP6-166C19.16, RP6-166C19.19, RP6-166C19.21, KSR1P1, RPS27AP14, PRAMEF28P, RP11-568A7.1, REXO1L4P, ELOCP4, RP11-932O9.3, RP11-160K17.1, RP11-373F14.2, RP1-232L24.5, RP5-1014O16.9, PSPN, RP1-107N3.2, GU182353.5, ELOCP5, RERG, ONECUT3, RP11-75A5.1, RP11-657G5.2, RP11-167H9.1
